Organism: Mus musculus
Source: Gene Ontology annotations
Aspect: biological process
Evidence codes: IEA electronic annotation; IGI genetic interaction; IMP mutant phenotype; ISO sequence orthology

Genes annotated directly (21):
- Agr2 (anterior gradient 2): involved in, IMP PMID:25666625
- Bcl2 (B cell leukemia/lymphoma 2): acts upstream of or within, IMP PMID:7812968
- Cfc1 (cryptic, EGF-CFC family member 1): acts upstream of or within, IMP PMID:10521397
- Egfr (epidermal growth factor receptor): acts upstream of or within, IMP PMID:7618084
- Ephb3 (Eph receptor B3): involved in, IMP PMID:12408869
- Fgfr3 (fibroblast growth factor receptor 3): acts upstream of or within, IMP PMID:19407216
- Hif1a (hypoxia inducible factor 1, alpha subunit): acts upstream of or within, IMP PMID:20808783
- Nodal (nodal growth differentiation factor): acts upstream of or within, IMP PMID:11311163
- Npr2 (natriuretic peptide receptor 2): involved in, IMP PMID:20616347
- Percc1 (proline and glutamate rich with coiled coil 1): involved in, IMP PMID:31217582
- Sfrp1 (secreted frizzled-related protein 1): acts upstream of or within, IGI with Sfrp2 PMID:19300477; IGI with Sfrp5 PMID:19300477; IGI with Vangl2 PMID:19300477 | involved in, IEA
- Sfrp2 (secreted frizzled-related protein 2): acts upstream of or within, IGI with Sfrp5 PMID:19300477; IGI with Vangl2 PMID:19300477; IGI with Sfrp1 PMID:19300477 | involved in, IEA
- Sfrp5 (secreted frizzled-related sequence protein 5): acts upstream of or within, IGI with Sfrp2 PMID:19300477; IGI with Vangl2 PMID:19300477; IGI with Sfrp1 PMID:19300477 | involved in, IEA; ISO
- Shh (sonic hedgehog signaling molecule): acts upstream of or within, IMP PMID:9731532
- Sox10 (SRY (sex determining region Y)-box 10): acts upstream of or within, IMP PMID:15843399; IMP PMID:6512238
- Stra6 (stimulated by retinoic acid gene 6): involved in, ISO
- Stx2 (syntaxin 2): involved in, ISO
- Trp63 (transformation related protein 63): involved in, IEA
- Trp73 (transformation related protein 73): acts upstream of or within, IMP PMID:10716451 | involved in, IEA
- Vangl2 (VANGL planar cell polarity 2): acts upstream of or within, IGI with Sfrp2 PMID:19300477; IGI with Sfrp5 PMID:19300477; IGI with Sfrp1 PMID:19300477
- Wnt5a (WNT family member 5A): acts upstream of or within, IMP PMID:19300477

Further genes annotated to more specific terms (35):
- Acvr2b (activin receptor IIB)
- Ctnnb1 (catenin beta 1)
- Dact1 (dishevelled-binding antagonist of beta-catenin 1)
- Epb41l5 (erythrocyte membrane protein band 4.1 like 5)
- Fgf10 (fibroblast growth factor 10)
- Fgfr2 (fibroblast growth factor receptor 2)
- Foxf1 (forkhead box F1)
- Foxp4 (forkhead box P4)
- Gata4 (GATA binding protein 4)
- Gli2 (GLI-Kruppel family member GLI2)
- Gli3 (GLI-Kruppel family member GLI3)
- Hlx (H2.0-like homeobox)
- Hnf1b (HNF1 homeobox B)
- Hoxa13 (homeobox A13)
- Hoxd13 (homeobox D13)
- Id2 (inhibitor of DNA binding 2)
- Ihh (Indian hedgehog)
- Nckap1 (NCK-associated protein 1)
- Nipbl (NIPBL cohesin loading factor)
- Nkx2-3 (NK2 homeobox 3)
- Notch1 (notch 1)
- Ovol2 (ovo like zinc finger 2)
- Pdgfra (platelet derived growth factor receptor, alpha polypeptide)
- Pitx2 (paired-like homeodomain transcription factor 2)
- Rbpms2 (RNA binding protein with multiple splicing 2)
- Shox2 (SHOX homeobox 2)
- Six2 (sine oculis-related homeobox 2)
- Smad2 (SMAD family member 2)
- Smad3 (SMAD family member 3)
- Sox11 (SRY (sex determining region Y)-box 11)
- Sox17 (SRY (sex determining region Y)-box 17)
- Tcf21 (transcription factor 21)
- Tcf7 (transcription factor 7, T cell specific)
- Tcf7l2 (transcription factor 7 like 2, T cell specific, HMG box)
- Wnt11 (WNT family member 11)

GO term: digestive tract morphogenesis
The process in which the anatomical structures of the digestive tract are generated and organized. The digestive tract is the anatomical structure through which food passes and is processed.
Identifier: GO:0048546
Synonyms: alimentary canal morphogenesis; digestive tube morphogenesis; gastrointestinal tract morphogenesis
Parent terms: is a tube morphogenesis; part of digestive tract development
Child terms with annotated genes: foregut morphogenesis (12); hindgut morphogenesis (9); cloaca development (2); embryonic digestive tract morphogenesis (21); ectodermal digestive tract morphogenesis (1); post-embryonic digestive tract morphogenesis (1); endodermal digestive tract morphogenesis (4)
